Organism: Homo sapiens
Source: Enrichr library BioPlex 2017
Set type: proteins that physically interact with the named protein or belong to its complex
Resource: http://bioplex.hms.harvard.edu/

Genes (31):
C1QTNF3, C1QTNF9, CACNB4, CNKSR3, CNPY3, COL10A1, COL1A1, COL2A1, COL4A1, COL4A2, COL4A5, COL6A2, COL8A2, COLEC10, COLEC11, COLGALT1, COLQ, DOK1, KGD4, MSR1, OS9, PCBP3, PSG9, SCARA5, SEMG1,
SPATA20, TCF3, TIMCC, VIPAS39, VPS33B, VWA1

Set: GLT25D2
